Organism: Mus musculus
Source: Gene Ontology annotations
Aspect: biological process
Evidence codes: IEA electronic annotation; IMP mutant phenotype; ISO sequence orthology

Genes annotated directly (7):
- Loxl3 (lysyl oxidase-like 3): involved in, IMP PMID:28065600; IEA; ISO
- Stat5a (signal transducer and activator of transcription 5A): involved in, IEA; ISO
- Lgals1 (lectin, galactose binding, soluble 1): acts upstream of or within, ISO | involved in, IEA; ISO
- Tnfsf18 (tumor necrosis factor (ligand) superfamily, member 18): involved in, IMP (occurs in mesenteric lymph node; happens during inflammatory response) PMID:24107315
- Tbx21 (T-box 21): involved in, IMP PMID:21151104
- Jak3 (Janus kinase 3): acts upstream of or within, ISO | involved in, ISO
- Cd69 (CD69 antigen): acts upstream of or within, ISO | involved in, IEA; ISO

GO term: negative regulation of T-helper 17 cell lineage commitment
Any process that stops, prevents or reduces the frequency, rate or extent of T-helper 17 cell lineage commitment.
Identifier: GO:2000329
Synonyms: negative regulation of T-helper 17 cell fate commitment; negative regulation of Th17 cell lineage commitment; negative regulation of Th17 fate commitment
Parent terms: is a negative regulation of cell fate commitment; is a negative regulation of T-helper 17 cell differentiation; is a regulation of T-helper 17 cell lineage commitment
Regulates: negatively regulates T-helper 17 cell lineage commitment
